# hsa-miR-1322

Organism: Homo sapiens
Source: Harmonizome dataset TargetScan Predicted Conserved microRNA Targets
Set type: microRNA
Association: target gene-microRNA associations predicted using conserved miRNA seed sequences
Measurement: association by computational motif search

microRNA 1322. microRNAs (miRNAs) are short (20-24 nt) non-coding RNAs that are involved in post-transcriptional regulation of gene expression in multicellular organisms by affecting both the stability and translation of mRNAs. miRNAs are transcribed by RNA polymerase II as part of capped and polyadenylated primary transcripts (pri-miRNAs) that can be either protein-coding or non-coding. The primary transcript is cleaved by the Drosha ribonuclease III enzyme to produce an approximately 70-nt stem-loop precursor miRNA (pre-miRNA), which is further cleaved by the cytoplasmic Dicer ribonuclease to generate the mature miRNA and antisense miRNA star (miRNA*) products. The mature miRNA is incorporated into a RNA-induced silencing complex (RISC), which recognizes target mRNAs through imperfect base pairing with the miRNA and most commonly results in translational inhibition or destabilization of the target mRNA. The RefSeq represents the predicted microRNA stem-loop. [provided by RefSeq, Sep 2009] (NCBI Entrez Gene Database, 100302166)

Genes (110):
- MTMR12 (myotubularin related protein 12)
- MED7 (mediator complex subunit 7)
- CCL20 (C-C motif chemokine ligand 20)
- VNN2 (vanin 2)
- PLEKHA8 (pleckstrin homology domain containing A8)
- PDE12 (phosphodiesterase 12)
- RBPMS2 (RNA binding protein, mRNA processing factor 2)
- CNTLN (centlein)
- SEC16B (SEC16 homolog B, endoplasmic reticulum export factor)
- CSF1 (colony stimulating factor 1)
- PCDHB7 (protocadherin beta 7)
- NEDD8 (NEDD8 ubiquitin like modifier)
- WSB2 (WD repeat and SOCS box containing 2)
- BMPR2 (bone morphogenetic protein receptor type 2)
- CBFB (core-binding factor subunit beta)
- DTNA (dystrobrevin alpha)
- LEMD3 (LEM domain containing 3)
- CRTC3 (CREB regulated transcription coactivator 3)
- AZIN1 (antizyme inhibitor 1)
- CHMP3 (charged multivesicular body protein 3)
- RNF103-CHMP3 (RNF103-CHMP3 readthrough)
- ZDHHC21 (zDHHC palmitoyltransferase 21)
- MED13 (mediator complex subunit 13)
- FGF12 (fibroblast growth factor 12)
- RNF40 (ring finger protein 40)
- ITGB8 (integrin subunit beta 8)
- SMAD7 (SMAD family member 7)
- UBE2K (ubiquitin conjugating enzyme E2 K)
- BACH2 (BACH transcriptional regulator 2)
- CAMK2D (calcium/calmodulin dependent protein kinase II delta)
- SRP19 (signal recognition particle 19)
- ZZZ3 (zinc finger ZZ-type containing 3)
- USP38 (ubiquitin specific peptidase 38)
- ZNF654 (zinc finger protein 654)
- PTPRF (protein tyrosine phosphatase receptor type F)
- C11orf58 (chromosome 11 open reading frame 58)
- RBM25 (RNA binding motif protein 25)
- ECPAS (Ecm29 proteasome adaptor and scaffold)
- PPIL3 (peptidylprolyl isomerase like 3)
- KRIT1 (KRIT1 ankyrin repeat containing)
- TBL1XR1 (TBL1X/Y related 1)
- CACNA2D1 (calcium voltage-gated channel auxiliary subunit alpha2delta 1)
- LACC1 (laccase domain multifunctional purine nucleosidase 1)
- RIOK3 (RIO kinase 3)
- USP44 (ubiquitin specific peptidase 44)
- ADPRS (ADP-ribosylserine hydrolase)
- CHUK (component of inhibitor of nuclear factor kappa B kinase complex)
- SNX24 (sorting nexin 24)
- GPM6A (glycoprotein M6A)
- RBM18 (RNA binding motif protein 18)
- PHF8 (PHD finger protein 8)
- MEIS1 (Meis homeobox 1)
- AASS (aminoadipate-semialdehyde synthase)
- NHSL1 (NHS like 1)
- UNC5D (unc-5 netrin receptor D)
- PEAK1 (pseudopodium enriched atypical kinase 1)
- CHIC1 (cysteine rich hydrophobic domain 1)
- MDH2 (malate dehydrogenase 2)
- EIF4E3 (eukaryotic translation initiation factor 4E family member 3)
- UCHL5 (ubiquitin C-terminal hydrolase L5)
- KLF12 (KLF transcription factor 12)
- MBD6 (methyl-CpG binding domain protein 6)
- BHLHE22 (basic helix-loop-helix family member e22)
- SLC9A5 (solute carrier family 9 member A5)
- KCND1 (potassium voltage-gated channel subfamily D member 1)
- EEIG1 (estrogen-induced osteoclastogenesis regulator 1)
- NCKAP1L (NCK associated protein 1 like)
- DACH1 (dachshund family transcription factor 1)
- DUSP18 (dual specificity phosphatase 18)
- C5orf24 (chromosome 5 open reading frame 24)
- MCHR1 (melanin concentrating hormone receptor 1)
- IRF1 (interferon regulatory factor 1)
- H3-3B (H3.3 histone B)
- TRAF3 (TNF receptor associated factor 3)
- MSTO1 (misato mitochondrial distribution and morphology regulator 1)
- HYAL3 (hyaluronidase 3)
- PHIP (PHIP subunit of CUL4-Ring ligase complex)
- EIF5A2 (eukaryotic translation initiation factor 5A2)
- KCNN2 (potassium calcium-activated channel subfamily N member 2)
- CSRNP3 (cysteine and serine rich nuclear protein 3)
- MYO5A (myosin VA)
- KANSL1 (KAT8 regulatory NSL complex subunit 1)
- DCAF7 (DDB1 and CUL4 associated factor 7)
- PURB (purine rich element binding protein B)
- FOXN2 (forkhead box N2)
- CLTC (clathrin heavy chain)
- AASDHPPT (aminoadipate-semialdehyde dehydrogenase-phosphopantetheinyl transferase)
- FAM168B (family with sequence similarity 168 member B)
- CELF2 (CUGBP Elav-like family member 2)
- PRKCA (protein kinase C alpha)
- COPS2 (COP9 signalosome subunit 2)
- HAPSTR1 (HUWE1 associated protein modifying stress responses)
- TEP1 (telomerase associated protein 1)
- RANBP3 (RAN binding protein 3)
- BNC2 (basonuclin zinc finger protein 2)
- PRKCE (protein kinase C epsilon)
- SLC24A4 (solute carrier family 24 member 4)
- HECW2 (HECT, C2 and WW domain containing E3 ubiquitin protein ligase 2)
- EPM2AIP1 (EPM2A interacting protein 1)
- SSH2 (slingshot protein phosphatase 2)
- FBXW2 (F-box and WD repeat domain containing 2)
- GLYR1 (glyoxylate reductase 1 homolog)
- CNOT6 (CCR4-NOT transcription complex subunit 6)
- DNAL1 (dynein axonemal light chain 1)
- FOXK2 (forkhead box K2)
- PTAR1 (protein prenyltransferase alpha subunit repeat containing 1)
- TNRC6B (trinucleotide repeat containing adaptor 6B)
- SLC1A2 (solute carrier family 1 member 2)
- PAX6 (paired box 6)
- RC3H1 (ring finger and CCCH-type domains 1)

Link: http://www.targetscan.org/cgi-bin/targetscan/vert_70/targetscan.cgi?mirg=hsa-miR-1322
